Organism: Homo sapiens
Source: Probes & Drugs

Targets (12):
- CA12 (carbonic anhydrase 12): biochemical pActivity 5.02
- CA13 (carbonic anhydrase 13): biochemical pActivity 7.33
- CA14 (carbonic anhydrase 14): biochemical pActivity 5.21
- CA15: biochemical pActivity 5.13
- CA2 (carbonic anhydrase 2): biochemical pActivity 4.72
- CA3 (carbonic anhydrase 3): biochemical pActivity 4.12
- CA4 (carbonic anhydrase 4): biochemical pActivity 5.11
- CA5A (carbonic anhydrase 5A): biochemical pActivity 5.33
- CA5B (carbonic anhydrase 5B): biochemical pActivity 5.01
- CA6 (carbonic anhydrase 6): biochemical pActivity 5.03
- CA7 (carbonic anhydrase 7): biochemical pActivity 4.77
- CA9 (carbonic anhydrase 9): biochemical pActivity 5.08

Compound: PD182765
